Gene set: clonal
Species: Homo sapiens
Database: Harmonizome dataset GeneRIF Biological Term Annotations
Set type: biological term
Association: gene-biological term associations from literature-supported statements describing functions of genes
Measurement: association by literature curation

Genes (127):
ABL1, ACE, AICDA, AKT1, ALK, ASXL1, BCL2, BCL2L11, BCL3, BCL6, BCR, BIRC2, BIRC3, BMI1, BRAF, BRCA1, CALR, CCND1, CD177, CD24, CD274, CD28, CD34, CD38, CD44,
CD52, CD99, CDH3, CDKN1B, CDKN2A, CEBPA, CEBPD, CNTF, CPB2, CXCR4, EGF, EGFR, EPO, ERBB2, ERG, ETV6, FADD, FANCA, FGFR2, GATA1, GLI1, HES1, HLA-B, HRAS, ICAM1,
ID1, IFNG, IGHM, IL15, IL15RA, IL2, IL27, IL3RA, JAK2, KEAP1, KIR2DS4, KIT, KLRC2, KLRK1, KMT2A, KRAS, MCAM, MECOM, MGMT, MICA, MIR15A, MIR302A, MIR363, MKI67, MPL,
MT-CO2, MYC, NANOG, NF1, NOTCH1, NRAS, ODAPH, PARK7, PDCD1, PDGFC, PDGFRA, PDK1, PIGA, PLIN1, POU5F1, PRDM16, PRNP, PROM1, PTPN11, RAD21, RAG1, RANBP2, RB1CC1, RBL1, RBL2,
RHD, RUNX1, S100B, SF3B1, SLC3A2, SMC3, SOX2, SPN, STAG2, STAT1, TET2, TGFBR2, THPO, TNF, TNFRSF4, TNFRSF8, TNFSF10, TNFSF13B, TNS2, TP53, TPSAB1, TRB, TRG, TRPV4, TSGA10,
WNT3A, YAP1
